interleukin-13 receptor complex (GO:0005898)
Homo sapiens, miEAA, GO Annotations indirect mature

microRNAs (2):
- hsa-miR-143-3p
- hsa-miR-155-5p
